Structure: P3.p male
Species: Caenorhabditis elegans
Database: WormBase anatomy annotations
Description: descendent cell of post-embryonic blast cell P3, posterior in male.
Identifier: WBbt:0008111
Parent terms: is a P3.p; is a hyp7 precursor cell

Genes expressed here (3):
- ref-2 (Zinc finger transcription factor ref-2): WBPaper00005355
- lin-39 (Homeobox protein lin-39): WBPaper00001767
- lin-17 (Frizzled-4): WBPaper00027345
